Organism: Mus musculus
Source: Gene Ontology annotations
Aspect: biological process
Evidence codes: IMP mutant phenotype

Genes annotated directly (2):
- Myo7a (myosin VIIA): acts upstream of or within, IMP PMID:14609561; IMP PMID:14978221; IMP PMID:15572405
- Rab27a (RAB27A, member RAS oncogene family): acts upstream of or within, IMP PMID:14978221; IMP PMID:15572405

Further genes annotated to more specific terms (19):
Vps33b Rab11a Dctn2 Map2k1 Shroom2 Bloc1s5 Mreg Gpr143 Bloc1s3 Rab11b Bloc1s6 Myo5a Opn3 Vps33a Mlph Dctn1 Rab17 Rab1a a

GO term: pigment granule localization
Any process in which a pigment granule is transported to, and/or maintained in, a specific location within the cell.
Identifier: GO:0051875
Synonyms: pigment granule localisation
Parent terms: is a vesicle localization; part of cellular pigmentation
Child terms with annotated genes: melanosome localization (20); pigment granule transport (16); establishment of pigment granule localization (17)
